GAD Gene-Disease Associations
Organism: Homo sapiens
Source: Harmonizome
Gene-disease associations curated from genetic association studies

retinitis pigmentosa; usher syndrome: USH2A
  disease cluster belonging to disease group vision (Genetic Association Database)
fibromyalgia; syndrome: ADRA1A, ADRB2, ADRB3
  disease cluster belonging to disease group unknown (Genetic Association Database)
externalizing behavior problems; hyperactivity: SLC6A3
  disease cluster belonging to disease group psych (Genetic Association Database)
in vitro fertilization: ESR1
  disease cluster belonging to disease group reproduction (Genetic Association Database)
gitelman's syndrome: SLC12A3
  disease cluster belonging to disease group metabolic (Genetic Association Database)
androgen-insensitivity syndrome: AR
  A testicular disease and hermaphroditism that is characterized by the partial or complete inability of the cell to respond to androgens in individuals with a karyotype of 46,XY resulting in female physical traits but male genetic makeup. (Human Disease Ontology, DOID_4674)
anorexia nervosa.: ESR1, ESR2
  An eating disorder characterized by refusal to maintain a healthy body weight, and an obsessive fear of gaining weight due to a distorted self image. (Human Disease Ontology, DOID_8689)
immotile cilia syndrome: MLN
  disease cluster belonging to disease group other (Genetic Association Database)
paraplegia: SLC33A1
ataxia telangiectasia; neoplasms: ATM
  disease cluster belonging to disease group cancer (Genetic Association Database)
reduced kidney allograft survival: GNB3
  disease cluster belonging to disease group other (Genetic Association Database)
idiopathic torsion dystonia: TOR1A
  A dystonia that affects most or all of the body. (Human Disease Ontology, DOID_0050835)
metformin and cimetidine: SLC22A2
  disease cluster belonging to disease group pharmacogenomic (Genetic Association Database)
cognitive reactivity: BDNF, SLC6A4
  disease cluster belonging to disease group neurological (Genetic Association Database)
haemolytic uraemic syndrome: CFH
  Xref MGI. (Human Disease Ontology, DOID_12554)
hemophilia: F8, F9, IL10, IL1B, IL4
aberrant splicing: NF1
  disease cluster belonging to disease group other (Genetic Association Database)
vasoconstriction: ADRA2B, EDN1
  A decrease in the diameter of blood vessels, especially arteries, usually causing an increase in blood pressure. (Gene Ontology, GO_0042310)
obstructive sleep apnea syndrome: ACE
  A sleep apnea that is characterized by repeated collapse and obstruction of the upper airway during sleep, which results in reduced airflow (hypopnea) or complete airflow cessation (apnea), oxygen desaturation, and arousals from sleep. (Human Disease Ontology, DOID_0050848)
cftr mutation spectrum: CFTR
  disease cluster belonging to disease group other (Genetic Association Database)
hypogonadism: AR, GNRH1, GNRHR, LHB
  A gonadal disease that is characterized by diminished functional activity of the gonads. (Human Disease Ontology, DOID_1924)
testosterone; infertility, male; hypogonadism: USP26
  disease cluster belonging to disease group metabolic (Genetic Association Database)
cicatrix, hypertrophic; keloid: TGFB1
  disease cluster belonging to disease group unknown (Genetic Association Database)
dance performance: AVPR1A, SLC6A4
  disease cluster belonging to disease group other (Genetic Association Database)
higher sperm counts: PRM1, PRM2
  disease cluster belonging to disease group unknown (Genetic Association Database)
glanzmann thrombasthenia: ITGA2B, ITGB3
  OMIM mapping confirmed by DO. [LS]. (Human Disease Ontology, DOID_2219)
hypersomnolence: HLA-DQA1, HLA-DQB1, HLA-DRB1
  disease cluster belonging to disease group other (Genetic Association Database)
conn's syndrome: CYP11B2
  An adrenal admenoma characterized by over production of aldosterone. (Human Disease Ontology, DOID_12028)
warts: HLA-DQA1, HLA-DQB1, HLA-DRB1
  Warts, benign growths on the skin or mucous membranes that cause cosmetic problems as well as pain and discomfort. Warts most often occur on the hands, feet, and genital areas. (Human Phenotype Ontology, HP_0200043)
cognitive function in children: COMT
  disease cluster belonging to disease group neurological (Genetic Association Database)
